GO term: endoplasmic reticulum tubular network
Species: Dictyostelium discoideum
Database: Gene Ontology annotations
Description: A subcompartment of the endoplasmic reticulum consisting of tubules having membranes with high curvature in cross-section.
Identifier: GO:0071782
Synonyms: ER tubular network
Parent terms: is a endoplasmic reticulum subcompartment
Child terms with annotated genes: endoplasmic reticulum tubular network membrane (1)
Aspect: cellular component
Evidence codes: IBA biological aspect of ancestor; IDA direct assay; IEA electronic annotation

Genes annotated directly (6):
- DDB_G0281429 (hypothetical protein): located in, IDA PMID:33583106
- osbH (oxysterol binding family protein, member 8): located in, IDA PMID:37676004
- DDB_G0269942 (hypothetical protein): located in, IDA PMID:33583106
- DDB_G0289961 (transmembrane protein): is active in, IBA | located in, IEA
- DDB_G0286811 (hypothetical protein): located in, IDA PMID:33583106
- rtnlc (reticulon family protein): located in, IDA PMID:33583106
